Nilotinib
Homo sapiens, Enrichr library MAGMA Drugs and Diseases

Set type: genes mapped to variants associated with a trait
Resource: https://github.com/nybell/drugsets/tree/main/DATA/GENESETS

Genes (13):
LYN NF1 ABCG2 PDGFRB KRAS PDGFRA DDR1 KIT ABL1 BCR UGT1A1 DDR2 FLT3
